# congenital myopathy 6

Organism: Xenopus laevis
Source: Alliance of Genome Resources disease annotations
Evidence codes: IEA electronic annotation

A congenital myopathy that is characterized by childhood onset of congenital joint contractures, external ophthalmoplegia, and proximal muscle weakness, and that has material basis in heterozygous, compound heterozygous, or homozygous mutation in the gene encoding myosin heavy chain IIa ( (MYHC2A or MYH2) on chromosome 17p13.

Associated genes (1):
- myh2.L (myosin, heavy chain 2, skeletal muscle, adult L homeolog): implicated via orthology, IEA based on MYH2 (Hsa)

Identifier: DOID:0080719
Synonyms: CMYO6; CMYP6; congenital myopathy 6 with ophthalmoplegia; hereditary inclusion body myopathy-joint contractures-ophthalmoplegia syndrome; IBM3; inclusion body myopathy 3
Parent terms: is a autosomal dominant disease; is a autosomal recessive disease; is a congenital myopathy; is a inclusion body myositis; is a ophthalmoplegia; is a Contracture
